Highly expressed in Fibroblast dermal fetal
Mus musculus, miEAA, Cellular miRNAome Highly expressed mature

microRNAs (12):
- mmu-miR-22-3p
- mmu-miR-127-3p
- mmu-miR-21a-5p
- mmu-miR-221-3p
- mmu-miR-191-5p
- mmu-miR-26a-5p
- mmu-miR-100-5p
- mmu-miR-27a-3p
- mmu-miR-222-3p
- mmu-let-7c-5p
- mmu-miR-143-3p
- mmu-miR-199a-3p
